# regulation of androgen receptor signaling pathway

Organism: Bos taurus
Source: Gene Ontology annotations
Aspect: biological process
Evidence codes: IBA biological aspect of ancestor; IEA electronic annotation

Any process that modulates the rate, frequency, or extent of the androgen receptor signaling pathway.

Genes annotated directly (1):
- SAFB2 (scaffold attachment factor B2): involved in, IBA

Genes annotated directly: involved in, IEA (6):
- DDX5 (DEAD-box helicase 5)
- EP300 (E1A binding protein p300)
- PARK7 (Parkinsonism associated deglycase)
- RNF14 (ring finger protein 14)
- RNF6 (ring finger protein 6)
- TRIM68 (tripartite motif containing 68)

Further genes annotated to more specific terms (9):
- FOXH1 (forkhead box H1)
- NCOR1 (nuclear receptor corepressor 1)
- A0AAF6ZDH4
- HEYL (hes related family bHLH transcription factor with YRPW motif like)
- SIRT1 (sirtuin 1)
- HDAC1 (histone deacetylase 1)
- TCF21 (transcription factor 21)
- NODAL (nodal growth differentiation factor)
- SMARCA4 (SWI/SNF related, matrix associated, actin dependent regulator of chromatin, subfamily a, member 4)

Identifier: GO:0060765
Synonyms: regulation of androgen receptor signalling pathway
Parent terms: is a regulation of intracellular steroid hormone receptor signaling pathway
Regulates: regulates androgen receptor signaling pathway
Child terms with annotated genes: negative regulation of androgen receptor signaling pathway (9)
